Organism: Homo sapiens
Source: Harmonizome dataset GO Biological Process Annotations 2025
Set type: biological process
Association: gene-biological process associations from curated gene annotations
Measurement: association by literature curation

Genes (7):
MAPK14, TIRAP, NDUFA2, LBP, RELA, TLR2, DEFB131A

Gene set: response to lipoteichoic acid
Any process that results in a change in state or activity of an organism (in terms of movement, secretion, enzyme production, gene expression, etc.) as a result of a lipoteichoic acid stimulus; lipoteichoic acid is a major component of the cell wall of gram-positive bacteria and typically consists of a chain of glycerol-phosphate repeating units linked to a glycolipid anchor. (Gene Ontology, GO_0070391)
Link: http://amigo.geneontology.org/amigo/term/GO:0070391
